Gene list: cords
Species: Homo sapiens
Database: Harmonizome dataset GeneRIF Biological Term Annotations
Set type: biological term
Association: gene-biological term associations from literature-supported statements describing functions of genes
Measurement: association by literature curation

Genes (26):
- ABCB1 (ATP binding cassette subfamily B member 1)
- ANGPT1 (angiopoietin 1)
- COL6A2 (collagen type VI alpha 2 chain)
- FGF2 (fibroblast growth factor 2)
- GSK3A (glycogen synthase kinase 3 alpha)
- GSK3B (glycogen synthase kinase 3 beta)
- HGF (hepatocyte growth factor)
- HIF1A (hypoxia inducible factor 1 subunit alpha)
- HOTAIR (HOX transcript antisense RNA)
- IFNG (interferon gamma)
- IGF1 (insulin like growth factor 1)
- MAP1B (microtubule associated protein 1B)
- MATR3 (matrin 3)
- MIR155 (microRNA 155)
- MIR21 (microRNA 21)
- MST1R (macrophage stimulating 1 receptor)
- PHF1 (PHD finger protein 1)
- PMP22 (peripheral myelin protein 22)
- POU5F1 (POU class 5 homeobox 1)
- PVALB (parvalbumin)
- SOD1 (superoxide dismutase 1)
- SOX2 (SRY-box transcription factor 2)
- TEK (TEK receptor tyrosine kinase)
- TGFB3 (transforming growth factor beta 3)
- TIE1 (tyrosine kinase with immunoglobulin like and EGF like domains 1)
- TNFSF14 (TNF superfamily member 14)
